# familial febrile seizures 8

Organism: Caenorhabditis elegans
Source: Alliance of Genome Resources disease annotations
Evidence codes: IEA electronic annotation

A familial febrile seizures that has material basis in heterozygous mutation in the GABRG2 gene on chromosome 5q34.

Associated genes (1):
- lgc-37 (Ligand-Gated ion Channel): implicated via orthology, IEA based on GABRG2 (Hsa)

Identifier: DOID:0111298
Synonyms: familial febrile convulsions 8; FEB8; GEFS+3 familial febrile seizures 8
Parent terms: is a familial febrile seizures
